Organism: Mus musculus
Source: Enrichr library ChEA 2022
Set type: target genes near binding peaks of a transcription factor in ChIP experiments
Resource: https://maayanlab.cloud/chea3/

Genes (1157):
1700020L13Rik, Abcb8, Abcg4, Abhd14a, Abhd14b, Abl1, Ablim2, Abtb2, Acadm, Ccr10, Acot11, Acp6, Actb, Actg1, Actr1b, Adam23, Adamts18, Adat1, Adh5, Adipor2, Adm, Aebp2, Agbl5, Agk, Agrp,
Ahcy, Aifm1, Aire, Akap10, Akap12, Akt1s1, Aldh3a2, Aldoa, Alg3, Alg8, Alx3, Alx4, Anapc13, Anapc5, Ankfy1, Ankrd13a, Ankrd6, Anln, Anp32a, Anp32b, Anxa9, Ap1m1, Ap2b1, Apbb2, Apoc1,
Apoe, Aqp11, Aqp5, Arhgap1, Arhgap22, Arhgdia, Arhgdig, Arhgef4, Arid1a, Arid3a, Arl4a, Arl5b, Arl8a, Arpc5l, Artn, Asb16, Asb8, Ascl2, Asns, Atad3a, Atad5, Atf4, Atox1, Atp10d, Atp2a3,
Atp6v0d1, Aurkb, Avp, B3gnt2, B3gnt7, B4galt3, Bace2, Banp, Barhl2, Barx1, Bbs1, Bbs9, Bcat1, Bcat2, Bckdha, Bcl11a, Bcl2l11, Bcl3, Bcl6b, Bclaf1, Bdnf, Birc5, Blcap, Blvrb, Bmf,
Bmp2, Bmper, Bola1, Brwd1, Bst2, Bud31, C1ql4, C1qtnf7, Cacnb1, Calr, Camk1d, Caprin1, Caskin2, Casp6, Casz1, Cbx2, Cbx7, Cbx8, Ccdc106, Ccdc83, Ccdc93, Ccna2, Ccnb1, Ccnd1, Ccnd2,
Ccne2, Cct4, Cct6a, Cd2bp2, Cd55, Cd82, Cdc20, Cdc42ep5, Cdc73, Cdca7, Cdh11, Cdh8, Cdk4, Cdk5, Cdkl3, Cdkn2a, Cdkn2c, Cdr2, Cdt1, Cebpa, Cenpl, Cenpp, Cenpq, Cep63, Cfl1,
Chchd2, Chchd4, Chek1, Chmp2a, Chst8, Cirbp, Cited2, Clic4, Clk1, Cln3, Clpp, Clptm1, Clstn1, Cmtm4, Cnbp, Cnn3, Cnnm4, Cnot8, Cobl, Coch, Col14a1, Col18a1, Col2a1, Col4a5, Col4a6,
Col6a1, Col8a2, Copg2, Cops6, Coq3, Coq4, Coq7, Cox7b, Cpeb1, Cpt1b, Crabp1, Crb3, Crbn, Crebzf, Creld1, Crip1, Cripto, Crlf1, Crlf3, Crmp1, Crtap, Csde1, Cspg5, Cstf3, Cstl1,
Ctbp2, Ctcf, Cth, Ctnnal1, Cxcl12, Cxcr4, Cxxc4, Cyp26a1, Dact2, Dars2, Dazap1, Dbx1, Dcps, Dctd, Dctn4, Ddx21, Ddx59, Decr1, Depdc7, Dgcr6, Dgka, Dhh, Dhps, Dido1, Dio3,
Disp2, Dkk1, Dkkl1, Dlgap3, Dlk1, Dll1, Dll4, Dlx1, Dlx3, Dlx4, Dlx5, Dmbx1, Dmrt2, Dmrt3, Dmrta2, Dmtn, Dnmt3b, Dnmt3l, Dock8, Dppa4, Dppa5a, Dpysl4, Dpysl5, Dsn1, Dst,
Dtl, Duox1, Duox2, Duoxa1, Dusp28, Dync1h1, Dyrk3, Eapp, Ebf1, Ebf2, Ebi3, Ech1, Ect2, Eef2k, Efna1, Efna5, Efnb2, Efnb3, Egln2, Egr3, Eif2s2, Eif4a1, Eif4a2, Eif5a, Eif5b,
Elac1, Elavl2, Elovl6, Emilin3, Emp3, Emx1, Emx2, En1, En2, Eno1, Enoph1, Eomes, Epb41l1, Esx1, Etf1, Ets2, Etv1, Evx1, Evx2, Exosc10, Exosc5, Ext1, F12, Fabp5, Fancg,
Fanci, Fbxl19, Fbxo15, Fbxo27, Fbxw2, Fbxw4, Fdps, Fem1a, Fem1c, Fev, Fezf2, Fgf12, Fgf8, Fgfr3, Fhod3, Fign, Fiz1, Fjx1, Fkbp2, Flrt2, Flt1, Fn1, Fos, Fosl2, Foxa1,
Foxa3, Foxb1, Foxc1, Foxc2, Foxd4, Foxe1, Foxe3, Foxf2, Foxg1, Foxl2, Fth1, Ftsj3, Fubp1, Fubp3, Fzd1, Fzd2, Fzd5, G3bp1, G6pc3, Gabarap, Gabarapl2, Gad2, Gadd45g, Galk1, Gapdh,
Gas2l1, Gata2, Gata4, Gata6, Gbx1, Gbx2, Gcc2, Gdf3, Gdnf, Gfra1, Gfra4, Gga2, Git2, Gja1, Gjb3, Glb1, Gli1, Gnal, Gnao1, Gnb2, Gng12, Gnl3l, Got1l1, Gpa33, Gpbp1,
Gpc1, Gpr19, Gpr4, Gprc5a, Gpx1, Grhl2, Gria3, Gsc, Gse1, Gstt2, Gtf2a1, Gtf2f1, Gtf2i, Gtpbp3, Hand1, Hand2, Has2, Has3, Hat1, Hbp1, Hells, Helt, Helz, Herc4, Hes3,
Hexim1, Hey2, Hipk2, Hivep1, Hmga1, Hmgn2, Hoxa1, Hoxa10, Hoxa11, Hoxa13, Hoxa2, Hoxa4, Hoxa5, Hoxa9, Hoxb3, Hoxb4, Hoxb5, Hoxb6, Hoxc10, Hoxc12, Hoxc13, Hoxc8, Hoxc9, Hoxd10, Hoxd11,
Hoxd12, Hoxd13, Hoxd3, Hs3st3b1, Hsd17b11, Hsp90ab1, Hspa4, Hspa8, Hspa9, Hspbap1, Huwe1, Hyou1, Ica1, Icmt, Id2, Ier2, Ifit2, Ifitm1, Ifitm2, Ifitm5, Ifrd2, Igf2, Igf2bp1, Igfals, Igfbp2,
Igfbp5, Il6st, Ilf3, Impact, Inhbb, Insig1, Rif1, Insm1, Ints10, Iqce, Iqsec3, Irx1, Irx2, Irx3, Irx5, Isl2, Islr2, Itga5, Itga8, Itpk1, Itpka, Itpkb, Itpr3, Jam2, Jarid2,
Jazf1, Jun, Junb, Katnal1, Kbtbd4, Kcnc3, Kcnc4, Kcnj14, Kcnj3, Kcnk13, Kcnq1, Kcns3, Kctd15, Kctd7, Kctd8, Kif21b, Kif5c, Kirrel2, Kl, Klf15, Klf2, Klf3, Klf4, Klf5, Klf6,
Klf9, Klhl2, Klhl28, Kti12, Lactb2, Lamb1, Lap3, Laptm4a, Lasp1, Lats2, Lbx1, Lbx2, Ldha, Ldhb, Ldlr, Lef1, Lemd1, Leng8, Leprot, Lhx1, Lhx2, Lhx5, Lhx6, Lhx8, Lhx9,
Limd2, Litaf, Tbx1, Lmo4, Lmx1a, Lmx1b, Lnpep, Lrat, Lrrc1, Lrrc2, Lrrc34, Lrrc43, Lsm12, Lsr, Luc7l2, Lzts2, Mafb, Magix, Map1lc3b, Ebf3, Mapt, Mark4, Mars2, Masp2, Mast1, Matr3,
Mbd3, Mcee, Mcl1, Mcm10, Mcm2, Mcph1, Me2, Med4, Mef2d, Megf9, Meis1, Mest, Metap1, Mettl3, Mettl4, Mettl5, Mgrn1, Midn, Mif, Mkrn1, Mkrn2, Mkx, Mllt10, Mllt3, Mllt6,
Mmp15, Mmp16, Mnt, Mpdu1, Mphosph10, Mphosph9, Mreg, Mrpl1, Mrpl10, Mrps10, Mrps18b, Msh4, Msh6, Msn, Msx1, Msx2, Mtch2, Mtf2, Mtg1, Mthfsd, Mus81, Mvd, Myb, Mybl1, Mybl2,
Mycbp, Mycn, Mynn, Myo3b, Myo5c, Nab2, Nadk, Nagk, Nanos3, Nanp, Nasp, Nat10, Nat14, Nbr1, Ncapd2, Ncor1, Ndel1, Ndufb7, Ndufs4, Ndufs7, Nefl, Nefm, Neurod1, Neurog1, Neurog2,
Nfatc1, Nfatc4, Nfia, Nfib, Nfxl1, Nid2, Nin, Nkx1-2, Nkx2-2, Nkx2-3, Nkx2-5, Nkx6-1, Nkx6-2, Nme5, Nmt2, Nnat, Myc, Nol8, Nosip, Notch1, Notch4, Npas2, Npm1, Npr3, Nptn,
Nptx1, Nptxr, Npy, Nr2e1, Nr2f1, Nr2f2, Nr4a2, Nr5a1, Sf1, Nrbf2, Nrp2, Nsdhl, Nsmce2, Nsun6, Ntf3, Ntn1, Nuak2, Nucleolin, Nudt16, Nuf2, Nutf2, Nxph4, Ogt, Olfml2a, Olig1, Olig2,
Onecut1, Onecut2, Onecut3, Opa3, Osr1, Osr2, Otx1, Otx2, P2rx2, P2rx7, Pa2g4, Paics, Palb2, Panx2, Pax1, Pax2, Pax3, Pax6, Pax7, Pax9, Pcbp1, Pcdh10, Pcdh17, Pcdh7, Pcdh8,
Pcdha12, Pcdhga10, Pcdhga12, Pcmtd1, Pcna, Pcsk2, Pde10a, Pde1a, Pde4dip, Pde5a, Pde8a, Pdgfa, Pdgfc, Pdgfra, Pdlim5, Pdxdc1, Pepd, Pes1, Pex12, Pex5, Pfkfb2, Pgls, Phc1, Phf12, Phox2b,
Phyh, Picalm, Pick1, Pigl, Pigm, Pigz, Pim1, Pip5k1b, Pipox, Pitx1, Pitx2, Pkn3, Pkp1, Plcb3, Plekhg3, Plekhh3, Plk3, Plxnb1, Pnpla2, Pnpla6, Pnrc2, Podxl, Pofut4, Polg, Polr1e,
Pou3f2, Pou3f3, Pou4f1, Pou4f3, Pou5f1, Ppcs, Ppia, Ppm1h, Ppp1r10, Ppp1r14a, Ppp1r14b, Ppp1r15b, Ppp2r1a, Ppp2r5b, Ppp4c, Prcc, Prdm16, Prdm6, Prdx1, Prdx6, Prkab1, Prkch, Prkcsh, Prkg1, Prkg2,
Rax, Prkx, Prlhr, Prlr, Prodh, Prox1, Prpf4, Prph, Prr14, Prrx1, Psmc5, Pstk, Ptbp1, Ptcd3, Pten, Ptf1a, Ptger4, Ptges3, Ptma, Ptov1, Ptprj, Ptrh2, Pmp22, Pycard, Qrich1,
Rab31, Rab8b, Rabggtb, Rabif, Rad51ap1, Ralb, Ralgds, Rap1b, Rapgef6, Rasgrp2, Rasl10a, Rasl11b, Rbbp4, Rbbp5, Rbm14, Rbm39, Rcn1, Rcbtb1, Rcc2, Rce1, Rdh10, Reep3, Rell1, Rell2, Reln,
Rerg, Rfx4, Rgma, Rgs11, Rgs2, Rgs20, Rhof, Riok2, Ripk3, Rlbp1, Rmi1, Rnf125, Rnf13, Zfp36, Rnf167, Rnf207, Rnf208, Rnf25, Rnf4, Snurf, Robo2, Rpgr, Rpl10, Rpl12, Rpl13a, Rpl15,
Rpl17, Rpl18a, Rpl19, Rpl21, Rpl22, Rpl27, Rpl27a, Rpl3, Rpl36a, Rpl37, Rpl38, Rpl4, Rpl41, Rpl5, Rpl7, Rpl7a, Rpl7l1, Rpl8, Rpp38, Rps11, Rps15a, Rps18, Rps20, Rps23, Rps25,
Rps5, Rps8, Rps9, Rpsa, Rrm1, Rsrc1, Rtn1, Rtn4rl2, Runx1, Rusc2, S100a14, Satb2, Scamp4, Scn2b, Scube3, Sec14l2, Sema3f, Serpine2, Sesn3, Set, Setd5, Setd6, Sez6, Sf3b1, Sf3b3,
Sfxn3, Sfxn4, Spp1, Sh2b1, Sh2d4b, Sh3gl2, Shc3, She, Shf, Shh, Shox2, Siah2, Sim1, Sim2, Six1, Six2, Six3, Six6, Slc10a4, Slc15a3, Slc17a7, Slc18a3, Rfc1, Slc1a5, Slc22a4,
Slc25a11, Slc25a23, Slc25a25, Slc25a39, Slc25a4, Slc28a3, Slc2a3, Slc32a1, Slc36a4, Slc38a2, Slc39a10, Slc39a13, Slc3a2, Slc44a1, Slc4a1ap, Slc4a2, Slc5a1, Slc5a5, Slc6a7, Slit2, Smcr8, Smg7, Sms, Smu1, Snai1,
Snrpn, Snupn, Sorcs2, Sox1, Sox12, Sox15, Sox17, Sox18, Sox2, Sox3, Sox9, Sp3, Sp8, Sp9, Spcs2, Spib, Spint2, Spns1, Spon1, Spry2, Spsb1, Sqle, Srebf1, Srgap2, Ssbp1,
Ssr2, Sstr1, St6gal1, St6galnac2, Stat6, Stmn1, Stmn2, Stoml1, Strap, Stx3, Sulf2, Sumf2, Suox, Supt7l, Surf1, Synj2, Sytl2, Syvn1, Tacstd2, Taf6, Tagln2, Tal1, Tank, Tbc1d10b, Tbc1d17,
Tbc1d7, Tbkbp1, Tbl1x, Tbl1xr1, Tbx15, Tbx18, Tbx2, Tbx20, Tbx3, Tbx4, Tcea1, Tcea2, Tceal8, Tcf21, Tcf3, Tcn2, Tead2, Tgfb1, Tgfb2, Tgif1, Thbs1, Thra, Thumpd1, Thumpd3, Timm9,
Tlcd1, Tle1, Tlx3, Tmc6, Tmc7, Tmc8, Tmco1, Tmed10, Tmem132e, Tmem39a, Tmem50a, Tmem59l, Tmem81, Tnfrsf11a, Tob2, Tomm20, Tomm22, Tomm7, Top3a, Topors, Tor2a, Tpd52, Tpm4, Traf7, Trappc4,
Trh, Trim24, Trim25, Trim27, Trim28, Trim59, Trim7, Trp53, Trub2, Tsen34, Tsen54, Tsg101, Tshz1, Tspan9, Tssc4, Ttll4, Ttyh2, Tuba1a, Tuba1b, Tubb2b, Tubb3, Tulp2, Txndc9, Txnip, Ubap1,
Ubap2, Ubb, Ube2b, Ube2d3, Uba52, Uck2, Ucp2, Ufc1, Uhrf1, Ulk1, Unc13d, Unc5d, Upb1, Usf2, Usp1, Usp16, Usp2, Usp22, Usp44, Utf1, Uvrag, Uxt, Vasp, Vat1, Vax1,
Vegfc, Vgf, Vgll2, Vim, Vkorc1l1, Vps13a, Vps37b, Vps52, Wdr12, Wdr72, Wdr77, Wee1, Wnt1, Wnt11, Wnt3, Wnt4, Wnt6, Wnt7b, Wt1, Xkr9, Xpnpep1, Yod1, Ywhag, Ywhah, Ywhaq,
Ywhaz, Zbtb22, Zbtb37, Zbtb41, Zbtb45, Zbtb5, Zbtb7b, Zbtb8os, Zc3hav1l, Zcchc7, Zcrb1, Zcwpw1, Zdhhc5, Zeb2, Zfand2a, Zfand6, Zfp36l1, Zfp42, Zfp62, Zfp69, Zic1, Zic3, Zic4, Zmiz1, Zmynd11,
Znrf2, Zscan21, Zswim1, Zwilch

Gene list: KLF4 19030024 ChIP-ChIP MESCs Mouse
Study: PMID:19030024
